Compound: RITOLUKAST
Species: Homo sapiens
Database: Probes & Drugs

Targets (5):
- ALOX5 (arachidonate 5-lipoxygenase): biochemical pActivity 5.52
- CYSLTR1 (cysteinyl leukotriene receptor 1): biochemical pActivity 6.34
- CYSLTR2 (cysteinyl leukotriene receptor 2): biochemical pActivity 6.34
- PTGS1 (prostaglandin-endoperoxide synthase 1): biochemical pActivity 5.26
- PTGS2 (prostaglandin-endoperoxide synthase 2): biochemical pActivity 5.26
